# rRNA pseudouridine synthesis

Organism: Sus scrofa
Source: Gene Ontology annotations
Aspect: biological process
Evidence codes: IBA biological aspect of ancestor; IEA electronic annotation

The intramolecular conversion of uridine to pseudouridine in an rRNA molecule.

Genes annotated directly (5):
- RPUSD4 (RNA pseudouridine synthase D4): involved in, IEA
- NHP2 (NHP2 ribonucleoprotein): involved in, IBA
- A0A287B0N5: involved in, IBA
- DKC1 (dyskerin pseudouridine synthase 1): involved in, IBA; IEA
- NOP10 (NOP10 ribonucleoprotein): involved in, IBA

Further genes annotated to more specific terms (5):
- GAR1 (GAR1 ribonucleoprotein)
- TSR3 (TSR3 ribosome maturation factor)
- RPUSD3 (RNA pseudouridine synthase D3)
- RPUSD1 (RNA pseudouridine synthase domain containing 1)
- RPUSD2 (RNA pseudouridine synthase domain containing 2)

Identifier: GO:0031118
Parent terms: is a rRNA modification; is a pseudouridine synthesis
Child terms with annotated genes: snoRNA guided rRNA pseudouridine synthesis (1); enzyme-directed rRNA pseudouridine synthesis (6)
